Organism: Homo sapiens
Source: ChEA3 tissue library, circulatory
Content: genes co-expressed with the factor in samples of this tissue

Co-expressed genes (300):
ZNF721, CCDC144CP, SYCP2, PCDHB16, ZNF571, KLRC1, TAS2R4, CTXND1, RP11-741G21.1, CHN2, MMAA, MPP7, TENT5C, TDRD6, MR1, MEP1B, RNF43, USP6, ZNF10, SOSTDC1, FFAR1, FAM177A1, IKZF5, RP11-347H15.3, CLNK,
RPL39P28, CEACAM4, PARP8, GLCCI1, ITIH4, DIRC3, FAT2, TRAJ32, TCF7L2, CLEC12A, RP11-709A23.2, PGR, GPR65, RASAL1, GS1-124K5.2, RPL35P6, FGF14, PLG, ZNF569, ALOX5, SYTL3, GAPT, RP11-480N24.4, MIOX, A1CF,
C19orf38, VAV1, DISP1, SNTN, FBXO11, ZNF17, RNF180, MTND4P7, KLHL28, INSIG2, LAMTOR3P2, TRAJ50, RP11-457M11.6, FCGR1A, TMPRSS11A, TEKT3, TTYH2, FADS2B, SPMIP2, KCNA1, CTD-2299I21.1, HIGD1AP14, LEPROTL1, DGKB, FAM238A,
RP11-141C7.5, ASGR2, CTD-2509G16.1, HMGB3P18, TRAV5, ANKDD1A, PCDHB15, PVRIG, HDIP1, BARX1, PLEKHM3, SUGT1P2, GOLGA8F, C1DP4, RP11-820K3.3, NCF1B, OR4F13P, NEURL1, CDKL3, HIGD1AP3, RP11-829H16.1, NFAM1, SASH3, RP11-704M14.2, TPSD1,
RP11-420K14.1, OR10AA1P, RP11-271C24.3, ZDHHC11B, CYB5AP4, AC074338.4, RP11-622A1.1, BMAL1, RP11-158I9.1, TMPOP1, CYCSP1, FCGR1CP, SETP7, MS4A2, FNDC1, H2BC2P, MTCO2P33, FOXE1, TMPRSS11CP, GARIN4, POLR3GP1, PTPN2, HMGN2P34, RP11-164O23.5, LAIR2,
PTP4A1P5, RP11-618I10.3, GPR42, RP11-589N15.1, SLC25A44, FCF1P7, RP11-790I12.6, RPL21P24, RGS2, EFCAB14P1, TRAJ4, CTD-2200P10.3, RP11-366M4.17, SMIM11P1, MRPL40P1, CLEC5A, CTD-2309H9.4, DEF6, RP11-63A23.2, HSH2D, PLEKHA2, GDF5-AS1, HSPE1P19, RP11-68I18.2, RP11-15P13.1,
RP3-477M7.5, CCL8, SULT6B1, RPL37P10, RP11-190C22.1, DPPA5P1, MYBPC2, F5, RPSAP73, CYCSP30, TMEM114, RP11-791G16.5, RPL31P9, CYCSP44, HMGN2P9, CTD-2057J6.2, RPS29P12, AC004920.2, GS1-115M3.4, AGGF1P6, RP11-159F24.2, ZAR1L, RP11-446P9.1, MS4A6A, TMEM131L,
CYCSP43, GPR55, CTD-2006C1.13, AL132640.1, CTD-2647E9.1, GFI1, RPL13AP, AVIL, SKAP1, SH3GL3, EIF4E2P2, RP11-331H13.1, PLA2G2C, GPATCH11P1, C1DP2, VSNL1, AC006042.8, SSX5, C1DP3, RP11-834C11.12, RPL17P11, CYP21A2, XTBD1P2, MRPS18CP4, OR2T11,
RPL37P1, AC007326.1, LDLRAD4, NDUFB9P1, NDUFS5P3, METTL4, RSPH3, RPS26P43, RP6-22P16.1, CYCSP28, RP11-178C3.1, FRMD8P1, CIRSR, KLF2P1, FCGR2C, HIGD1AP12, CTD-3066C23.1, GOLGA8G, ZNF430, EVI2A, RP11-561N12.2, APOBEC3G, ENTPD3, TRBJ2-1, ATP5PDP2,
EIF1P1, BRWD3, CAPN7, GSAP, RP11-366M4.15, RP5-1118D24.2, RPL31P12, EMX1, LGALS7B, AC007325.1, NDUFB4P12, RP11-102M11.1, MTCO3P8, ITGB2, IFITM8P, HTR5BP, PPP2R5C, KLF3P1, CST5, ZNF679, AL049794.1, RPL39P33, SIGLEC17P, RP11-174N3.4, NRN1L,
ATF7IP2, SNRPEP5, ZNF735, RP11-1094M14.7, FUT3, CTC-470C15.1, FAM227B, A2ML1, AC139085.2, RP11-1217F2.1, RP11-14K2.1, COX6B1P3, AC007389.2, CICP12, RPS15AP9, CLPS, SH2D6, AC013399.3, RP11-80I15.1, RP11-268I9.4, AC007679.4, RP11-410C4.1, HMGN2P24, HCG4P11, SPMIP5,
AGGF1P9, BAAT, ILDR1, RPL12P18, RP11-147I3.1, SMIM35, INTS6L, RP11-3K24.2, CYCSP23, TRAV9-2, ZNF680P1, RP11-492I2.1, RPL21P50, CTD-2353N24.1, AC010980.2, AF241726.2, EIF3KP3, CPA3, FOXH1, RP11-76H14.2, MARK2P4, RP13-198D9.4, RP11-402P6.6, ATP5MKP1, CNOT4

Transcription factor: JAZF1 (JAZF zinc finger 1)
